Organism: Homo sapiens
Source: Human Phenotype Ontology gene annotations

Genes with this phenotype in their diseases (2):
- ADORA2A (adenosine A2a receptor): Acute encephalopathy with biphasic seizures and late reduced diffusion (ORPHA:363549, frequent)
- SMC1A (structural maintenance of chromosomes 1A): developmental and epileptic encephalopathy, 85, with or without midline brain defects (OMIM:301044, 7/10)

Phenotype: Seizure cluster
A fourfold or greater increase of usual seizure frequency within a 3-day period, where the patient demonstrates full recovery between seizure events within the cluster. The seizure cluster should be recognizable by the primary clinician, carer or patient.
Identifier: HP:0033349
Synonyms: Acute repetitive seizures; Crescendo seizures; Cyclical seizures; Recurrent seizures; Seizure flurries; Serial seizures
Parent terms: is a Recurrent
